Organism: Homo sapiens
Source: Harmonizome dataset HMDB Metabolites of Enzymes
Set type: metabolite
Association: protein-metabolite associations by manual literature curation
Measurement: association by literature curation

Genes (7):
AHCY, AHCYL1, AHCYL2, BHMT, BHMT2, CBS, MTR

Gene list: Homocysteine
A sulfur-containing amino acid consisting of a glycine core with a 2-mercaptoethyl side-chain. (Chemical Entities of Biological Interest Ontology, CHEBI_17230)
Link: http://www.hmdb.ca/metabolites/HMDB00742
